# lissencephaly 10

Organism: Homo sapiens
Source: GenCC gene-disease validity submissions

Genes (1):
- CEP85L (centrosomal protein 85L): definitive (autosomal dominant, ClinGen) PMID:32097629 PMID:32097630; strong (autosomal dominant, Labcorp Genetics (formerly Invitae)) PMID:32097630; definitive (autosomal dominant, G2P) PMID:32097630 PMID:34440382

Identifier: MONDO:0030031
